GO term: positive regulation of endoplasmic reticulum tubular network organization
Species: Drosophila melanogaster
Database: Gene Ontology annotations
Description: Any process that activates or increases the frequency, rate or extent of endoplasmic reticulum tubular network organization.
Identifier: GO:1903373
Synonyms: positive regulation of endoplasmic reticulum tubular network organisation; positive regulation of ER tubular network organisation; positive regulation of ER tubular network organization; up regulation of endoplasmic reticulum tubular network organisation; up regulation of endoplasmic reticulum tubular network organization; up regulation of ER tubular network organisation
Parent terms: is a positive regulation of organelle organization; is a regulation of endoplasmic reticulum tubular network organization
Regulates: positively regulates endoplasmic reticulum tubular network organization
Aspect: biological process
Evidence codes: IEA electronic annotation; ISS sequence or structural similarity

Genes annotated directly (2):
- Rab3GAP1 (RAB3 GTPase activating protein subunit 1): involved in, ISS
- Lnpk (Lunapark): involved in, IEA
